autosomal recessive limb-girdle muscular dystrophy type 28
Danio rerio, Alliance of Genome Resources disease annotations

An autosomal recessive limb-girdle muscular dystrophy characterized by progressive muscle weakness affecting the proximal and axial muscles of the upper and lower limbs that has material basis in homozygous or compound heterozygous mutation in the HMGCR gene on chromosome 5q13.

Identifier: DOID:0061130
Synonyms: autosomal recessive limb-girdle muscular dystrophy-28; LGMDR28; Limb-girdle, type 28R; MYOPATHY, LIMB-GIRDLE, ADULT-ONSET
Parent terms: is a autosomal recessive limb-girdle muscular dystrophy
Evidence codes: IEA electronic annotation

Associated genes (2):
- hmgcrb (3-hydroxy-3-methylglutaryl-CoA reductase b): implicated via orthology, IEA based on HMGCR (Hsa)
- hmgcra (3-hydroxy-3-methylglutaryl-CoA reductase a): implicated via orthology, IEA based on HMGCR (Hsa)
